regulation of branching involved in ureteric bud morphogenesis
Bos taurus, Gene Ontology annotations

Any process that modulates the rate, frequency or extent of branching involved in ureteric bud morphogenesis, the process in which the branching structure of the ureteric bud is generated and organized. The ureteric bud is an epithelial tube that grows out from the metanephric duct. The bud elongates and branches to give rise to the ureter and kidney collecting tubules.

Identifier: GO:0090189
Parent terms: is a regulation of morphogenesis of a branching structure; is a regulation of kidney development; is a regulation of morphogenesis of an epithelium; is a regulation of animal organ morphogenesis
Regulates: regulates branching involved in ureteric bud morphogenesis
Child terms with annotated genes: positive regulation of branching involved in ureteric bud morphogenesis (9); negative regulation of branching involved in ureteric bud morphogenesis (1)
Aspect: biological process
Evidence codes: IEA electronic annotation

Genes annotated directly (2):
- BMP4 (bone morphogenetic protein 4): involved in, IEA
- SIX2 (SIX homeobox 2): involved in, IEA

Further genes annotated to more specific terms (9):
- NOG (noggin)
- SOX8 (SRY-box transcription factor 8)
- HOXB7 (homeobox B7)
- SMO (smoothened, frizzled class receptor)
- SIX4 (SIX homeobox 4)
- SIX1 (SIX homeobox 1)
- GDNF (glial cell derived neurotrophic factor)
- GREM1 (gremlin 1, DAN family BMP antagonist)
- LGR4 (leucine rich repeat containing G protein-coupled receptor 4)
